potassium ion transmembrane transporter activity
Saccharomyces cerevisiae S288C, Gene Ontology annotations

Enables the transfer of potassium ions (K+) from one side of a membrane to the other.

Identifier: GO:0015079
Synonyms: potassium transporter activity
Parent terms: is a metal ion transmembrane transporter activity
Child terms with annotated genes: potassium channel activity (2); P-type potassium transmembrane transporter activity (3); potassium:chloride symporter activity (1); solute:potassium antiporter activity (4); high-affinity potassium ion transmembrane transporter activity (2)
Aspect: molecular function
Evidence codes: IBA biological aspect of ancestor; IDA direct assay; IEA electronic annotation; IGI genetic interaction

Genes annotated directly (5):
- KCH1 (Kch1p): enables, IDA PMID:23204190; IEA; IBA
- NHA1 (Nha1p): enables, IEA
- PRM6 (pheromone-regulated K(+) transporter PRM6): enables, IGI with KCH1 PMID:23204190; IEA; IBA
- TRK1 (Trk1p): enables, IDA PMID:3043197; IEA
- TRK2 (Trk2p): enables, IDA PMID:2072919; IEA

Further genes annotated to more specific terms (10):
YVC1 NHX1 ENA5 VHC1 KHA1 ENA1 ENA2 VNX1 VCX1 TOK1
